Organism: Homo sapiens
Source: Probes & Drugs

Targets (6):
- GABRA1 (gamma-aminobutyric acid type A receptor subunit alpha1): cellular pActivity 6.71
- GABRA2 (gamma-aminobutyric acid type A receptor subunit alpha2): cellular pActivity 6.09
- GABRA5 (gamma-aminobutyric acid type A receptor subunit alpha5): cellular pActivity 5.85
- GABRB2 (gamma-aminobutyric acid type A receptor subunit beta2): cellular pActivity 6.71
- GABRB3 (gamma-aminobutyric acid type A receptor subunit beta3): cellular pActivity 5.85
- GABRG2 (gamma-aminobutyric acid type A receptor subunit gamma2): cellular pActivity 5.85

Compound: PD091752
